GO term: toxic metabolite repair
Species: Saccharomyces cerevisiae S288C
Database: Gene Ontology annotations
Description: A cellular process that, through single- or multi-step enzymatic reactions, repairs toxic endogenous compounds, formed as by-products of primary metabolism, by converting them into useful metabolites.
Identifier: GO:0110052
Parent terms: is a metabolite repair; is a cellular detoxification
Aspect: biological process
Evidence codes: IDA direct assay

Genes annotated directly (1):
- PHO13 (4-nitrophenylphosphatase): involved in, IDA PMID:27294321
